Organism: Homo sapiens
Source: Harmonizome dataset COMPARTMENTS Text-mining Protein Localization Evidence Scores
Set type: cellular component
Association: protein-cellular component associations from automated text-mining of biomedical literature
Measurement: association by text-mining

Genes (20):
TRMT1, LRBA, HES4, HNMT, RPS11, DNPH1, ATP5F1A, UNK, SLC27A1, MTERF1, RPS14, CLPP, RNASEH2A, LATS1, YY1, MATK, MSH2, CBS, GUSB, HSPA4

Gene set: plastid chromosome
A circular DNA molecule containing plastid encoded genes. (Gene Ontology, GO_0009508)
